Gene group: Cleavage stimulation factor subunits (CSTF)
Species: Homo sapiens
Database: HGNC gene groups
Description: Cleavage stimulatory factor or cleavage stimulation factor (CstF or CStF) is a heterotrimeric protein, made up of the proteins CSTF1 (55 kDa ), CSTF2 (64kDa) and CSTF3 (77kDa), totalling about 200 kDa. It is involved in the cleavage of the 3' signaling region from a newly synthesized pre- messenger RNA (mRNA) molecule. CstF is recruited by cleavage and polyadenylation specificity factor (CPSF) and assembles into a protein complex on the 3' end to promote the synthesis of a functional polyadenine tail, which results in a mature mRNA molecule ready to be exported from the cell nucleus to the cytosol for translation.  The amount of CstF in a cell is dependent on the phase of the cell cycle, increasing significantly during the transition from G0 phase to S phase in mouse fibroblast and human splenic B cells. References: PMID:29186539.
Identifier: HGNC group 1449

Members (4):
- CSTF3 (cleavage stimulation factor subunit 3)
- CSTF1 (cleavage stimulation factor subunit 1)
- CSTF2T (cleavage stimulation factor subunit 2 tau variant)
- CSTF2 (cleavage stimulation factor subunit 2)
